long-chain fatty-acyl-CoA catabolic process
Mus musculus, Gene Ontology annotations

The chemical reactions and pathways resulting in the breakdown of long-chain fatty-acyl-CoAs, any derivative of coenzyme A in which the sulfhydryl group is in a thioester linkage with a long-chain fatty-acyl group. A long-chain fatty acid has an aliphatic tail containing 13 to 22 carbons.

Identifier: GO:0036116
Synonyms: long-chain fatty-acyl-CoA breakdown; long-chain fatty-acyl-CoA catabolism; long-chain fatty-acyl-CoA degradation
Parent terms: is a long-chain fatty-acyl-CoA metabolic process; is a fatty-acyl-CoA catabolic process
Aspect: biological process
Evidence codes: IEA electronic annotation; ISO sequence orthology

Genes annotated directly (2):
- Acot2 (acyl-CoA thioesterase 2): involved in, ISO
- Acot7 (acyl-CoA thioesterase 7): involved in, IEA; ISO
